Organism: Homo sapiens
Source: Harmonizome dataset Pathway Commons Protein-Protein Interactions
Set type: interacting protein
Association: protein-protein associations from low-throughput or high-throughput protein-protein interaction data
Measurement: association by data aggregation

Genes (606):
GULP1, TFCP2, HSPA8, NELFCD, RAN, COPG2, RPL22, COPS5, AURKA, EEFSEC, SMARCC1, TRIP12, HPF1, ATM, RPL12, HNRNPA0, KMT2D, CHRAC1, SNUPN, NUDC, DNAJA1, NSD1, HNRNPU, PRPF8, EXOC3,
NR2F6, HSPD1, SNRNP200, DDX19B, HSPA12A, CHD4, HNRNPD, TFAP4, POLE2, U2SURP, U2AF1, BCLAF1, TOX4, THRAP3, GTF3C2, KPNA1, SRP19, SRSF11, S100A8, IK, BLM, TUBG1, PSMC3, GEMIN4, SMARCA2,
CDC16, NUCLEOLIN, DYNC1H1, STAG1, PCNA, NCOR2, CCT7, PABPC1, UPF2, PSMC4, RBM39, YEATS2, UCHL5, DDX1, NUP155, PKP3, PIK3R4, RBM45, NR2F1, GTF3C3, CKAP5, RFC4, ANXA7, AURKB, EXOC2,
ARF5, TAOK1, NGEF, EIF3E, POU5F1, NFATC2, FYTTD1, TMPO, SF3B2, RING1, TUBB, PTBP1, TWF1, GSDME, EPPK1, DDX17, SMARCD1, CCT2, USP48, SP3, COPS3, AHNAK, RAD18, FUBP1, TIAL1,
EXOSC10, KPNA2, PSMD1, DRG1, PURA, PLK1, THOC1, HMGB1, BRIX1, ILF3, DHX9, DDX46, THYN1, ARAP1, SEC23B, SF3B1, ATR, TUBA3E, USF2, HSPA5, BUB3, TRUB1, PSMC2, MED4, DHX8,
EIF2S1, MIDEAS, PFKM, PIAS1, TCP1, RNF2, ZNF335, BZW1, SF3A3, EHMT1, CNOT1, COPB2, DDX42, LDLRAP1, PRPF40A, EIF3G, RPL3, EXOC4, ZZZ3, WAPL, SNRNP70, MAP2K7, CABIN1, KTI12, TUBB3,
DDX21, NR2C2, DEPDC7, DIAPH1, EBNA1BP2, RALY, COPB1, MTCL3, HNRNPA2B1, UHRF2, EXOC7, BRCA1, POLR2A, SRP54, BCL11B, PSMC6, PSMD2, EIF2S2, NDC80, TBL1XR1, ACTB, RPL19, SRSF6, KIF27, GATA2,
EIF5B, EPS8L2, CPSF4, ATRX, EIF3H, CHD1L, DOCK1, NCOR1, HDAC1, HMGB3, ARID1A, CLOCK, EHD4, CSTF3, DNM2, EHMT2, G3BP2, USP39, ANAPC1, BIK, RPL36, PICALM, SUPV3L1, WDR18, YY1,
NBN, LIMS1, POLE, RBM14, TOPBP1, PDLIM7, SQSTM1, PAXIP1, RTCB, HNRNPC, DIAPH3, CPSF7, POLD1, KIF4A, API5, PARVA, EIF2S3, SMARCB1, ZNF326, PARP2, DCTN1, CAND1, SEPTIN9, PELP1, PSMC1,
SIN3B, EHD1, CTTN, KPNB1, RBM4, CUL1, PUF60, EXOC1, EXOC5, YBX3, SHOC2, MORF4L2, PBRM1, SMARCE1, DHX15, PRPF6, TERF2, DCTN2, TARDBP, NCAPD2, NR3C1, VPS33B, DNTTIP1, HIRA, ILK,
ORC2, ARFGEF2, PAK4, PSMD3, NSUN5, POGZ, TAF9, SMC4, NCAPG, NUF2, NCAPH, MBD3, AP3B1, DDX3X, EIF4G2, MSH2, DYNC1LI2, TTF2, ARCN1, GATAD2B, RAD50, INTS12, HMGB2, NSF, ABCF1,
EEF1A1, POLR1C, AFG2A, CAPZA1, SPTAN1, PHGDH, SF3A1, PPP6R3, XRN2, NACC1, UBE2N, NIPBL, SETD7, SRSF3, GTF2I, CCT5, CCT6A, PPP1CA, SRSF1, AP1B1, CTNNA1, RPLP0, ETV6, MDC1, SMC1A,
TENT5A, PPP2R1A, HTATSF1, CPSF3, NFIC, MATR3, MTA2, NFIA, MTA3, TSG101, DDX23, SMARCA5, SETX, VRK1, OLA1, PUM2, FUS, PRDM16, RAD21, BAZ1A, PRKDC, MDM2, ACIN1, TUBB4B, RPS18,
FERMT1, SMARCAD1, HDAC2, INO80E, PARVB, IPO5, RFC2, SRRM2, DDX5, COPA, HSP90AA1, KDM1A, SNRPB2, RBM15, FASN, HIP1R, RUVBL2, KIF11, TUFM, GNA14, SUGT1, CAPG, HNRNPM, CLP1, EIF3I,
LUC7L2, TUBGCP2, HSP90AB1, DDX39A, SF3B4, ACTR2, SRP68, HELLS, INTS3, BUB1, MLKL, SYMPK, BZW2, CDKN2AIP, RANBP2, CPSF1, NUP153, MAP2K2, RPS6KA4, TLN1, SHROOM3, SMAD4, SNRNP40, TRAP1, FEN1,
SFPQ, DNAJC13, SMN2, ZNF638, RPS19, RPS25, YTHDC2, RACGAP1, DPF2, PLRG1, ZNF462, DNM1L, EIF4A1, THOC2, SRP72, PLEC, LRWD1, RPL7A, VASP, CPNE3, INTS13, SMCHD1, CCT3, TFCP2L1, RPS6KB2,
PFKP, SEPTIN7, BCAS2, HNRNPF, PDCD6IP, MRE11, RPL31, CCT8, LMNA, AQR, DDX39B, ETF1, ARHGEF1, PSMD12, HNRNPA1, RFC3, FIP1L1, HLTF, PWP1, COPS6, RBM10, ZHX3, MYO15B, RBBP7, VIM,
PABPN1, WIZ, CHD8, ORC3, ZBTB7B, GSPT1, PKNOX1, HNRNPK, CDC5L, DSP, ADNP, RIOK1, SCYL2, UBE2M, HBS1L, PCBP2, CDK12, HSPB1, CDC27, RBM17, MYH9, CHD3, IQGAP1, SRSF5, HNRNPA3,
TAF12, SAP130, ARF4, PARP4, XRCC6, SART1, AFG2B, SNW1, METTL13, TUBB1, SRSF7, SP1, MVP, MYOD1, SND1, RPS3, RPL13, PCF11, U2AF2, WDR33, OXSR1, ANLN, GTF3C4, UBA5, SF3B3,
PRPF19, CHERP, RFC5, ZBTB7A, HNRNPH1, TRIM28, HDLBP, APBB1IP, HNRNPAB, KIFBP, SNRPD3, UPF1, BUB1B, TTK, PHB2, PNN, CSE1L, POLR2E, BCL7C, KHDRBS1, SRRM1, PPP2R1B, CCNB1, ILF2, EIF3L,
NUP37, CCNT1, DDX19A, PSMD13, NAV3, TRIM24, CCT4, LCK, FHOD1, PSMC5, XPO6, UBE2Q1, DIDO1, ACTR1A, BCL11A, IPO9, CTCF, RANGAP1, BABAM1, INTS1, UBL4A, SPTBN1, MORF4L1, CDK3, KIF21A,
EP300, CTBP1, EIF4A3, HNRNPR, APEX1, NONO, PRKAG1, RPS14, CDC73, TERF2IP, TUBA4A, DMAP1, LRRC47, CDC23, RCOR1, RUVBL1, BRD8, MDN1, RPL23A, PSMD11, MAGED2, SMC2, TRIP4, TRIP13, CHD7,
MLH1, MAD1L1, GTF3C1, RIF1, FANCI, KIF2C, NIBAN2, BTAF1, BRD7, ELAVL1, SMARCC2, CDK9, SRSF2, HIPK3, LRRC40, PKN2, MBD2, UNC45A, RBBP5, UBP1, SMC3, DOCK2, SEH1L, RPL8, WDR5,
COPG1, ACTL6A, UBC, EXOSC6, TUBGCP3, ROCK2, SYNCRIP, NELFB, EFTUD2, CPSF2, ARID2, ABCF3, PAK1, CDK1, GCN1, HSP90B1, ESRRA, MAP2K3, CHEK1, GATAD2A, GTPBP4, CSK, DDX41, ENAH, NOLC1,
RPL4, RAE1, MSH6, ARHGEF2, RBMX, SEC31B

Gene list: NR2F2
nuclear receptor subfamily 2, group F, member 2. This gene encodes a member of the steroid thyroid hormone superfamily of nuclear receptors. The encoded protein is a ligand inducible transcription factor that is involved in the regulation of many different genes. Alternate splicing results in multiple transcript variants. [provided by RefSeq, Mar 2010] (NCBI Entrez Gene Database, 7026)
Link: http://www.ncbi.nlm.nih.gov/gene/7026
